microRNA set: Chd6
Species: Mus musculus
Database: miEAA, miRTarBase mature

microRNAs (1):
mmu-miR-219a-5p
